White papule
Homo sapiens, Human Phenotype Ontology gene annotations

A papule with white color.

Identifier: HP:0031289
Parent terms: is a Papule

Genes with this phenotype in their diseases (1):
- CFTR (CF transmembrane conductance regulator): Aquagenic palmoplantar keratoderma (ORPHA:498359, frequent)
